Organism: Danio rerio
Source: Gene Ontology annotations
Aspect: biological process
Evidence codes: IBA biological aspect of ancestor

Genes annotated directly (1):
- tnfrsfa (tumor necrosis factor receptor superfamily, member a): involved in, IBA

GO term: TRAIL-activated apoptotic signaling pathway
An extrinsic apoptotic signaling pathway initiated by the binding of the ligand TRAIL (tumor necrosis factor-related apoptosis-inducing ligand) to a death receptor on the cell surface.
Identifier: GO:0036462
Synonyms: TRAIL-activated extrinsic apoptotic signaling pathway; TRAIL-induced apoptotic signaling pathway; tumor necrosis factor-related apoptosis-inducing ligand apoptotic signaling pathway
Parent terms: is a extrinsic apoptotic signaling pathway via death domain receptors
